# H3K79me2_fibroblast of lung_hg19_1 (part 2 of 2)

Organism: Homo sapiens
Source: Harmonizome dataset ENCODE Histone Modification Site Profiles
Set type: histone modification site profile
Association: gene-histone modification site profile associations by modification of histone near gene in cell line
Measurement: histone DNA-binding by ChIP-seq

Genes, continued:
MRPS18C, MRPS21, MRPS23, MRPS25, MRPS26, MRPS34, MRPS7, MRPS9, MRS2, MRTO4, MSC, MSL3, MSRB1, MST1, MSTO1, MSX1, MT1E, MT1L, MT1X, MTA2, MTA3, MTARC2, MTCP1, MTERF2, MTFMT,
MTFP1, MTHFS, MTIF2, MTMR11, MTMR14, MTMR9LP, MTOR, MTRF1, MTRNR2L2, MTRNR2L3, MTRNR2L4, MTURN, MTX1, MTX2, MTX3, MUM1, MUTYH, MVB12B, MVK, MXD1, MXD3, MYBBP1A, MYBL2, MYD88, MYEF2,
MYG1, MYH7B, MYL12B, MYL6B, MYO6, MYPN, MYPOP, MZF1, MZT2A, MZT2B, N4BP2, NAA38, NAA80, NAAA, NABP2, NADSYN1, NAGA, NAGLU, NAGPA, NALCN, NAP1L5, NAPEPLD, NAPRT, NARF, NARS2,
NAT9, NAV2, NAXE, NBPF15, NBPF3, NBR1, NBR2, NCAPD3, NCBP1, NCBP2, NCBP3, NCOA7, NCR3LG1, NDE1, NDRG3, NDUFA1, NDUFA3, NDUFA5, NDUFA7, NDUFAF1, NDUFAF8, NDUFB8, NDUFS7, NDUFS8, NDUFV1,
NECAB3, NECTIN1, NEDD4, NEDD4L, NEFM, NEGR1, NEIL2, NEK11, NEK3, NEK4, NELFB, NEMP2, NEU1, NEU3, NEURL4, NFATC2, NFATC2IP, NFATC4, NFKB2, NFKBIA, NFKBIB, NFKBID, NFKBIE, NFKBIZ, NFRKB,
NGDN, NGLY1, NHEJ1, NHERF2, NHLRC1, NHP2, NHSL3, NICOL1, NIF3L1, NIM1K, NINL, NIPA1, NIPAL2, NIPSNAP1, NIPSNAP2, NIPSNAP3A, NIT1, NIT2, NKAP, NKAPP1, NKIRAS1, NKX3-1, NKX3-2, NLE1, NLRP1,
NLRP14, NME3, NME4, NME6, NME7, NMNAT1, NMRAL1, NNAT, NOC2L, NOC4L, NOL11, NOL12, NOL3, NOL6, NOL8, NOL9, NOMO1, NOMO2, NOP10, NOP16, NOP56, NOP9, NOTCH3, NOVA1, NOX5,
NOXA1, NPDC1, NPHP4, NQO2, NR1H2, NR1H3, NR2C2AP, NRBP2, NRGN, NRIP3, NRSN2, NSDHL, NSL1, NSMCE2, NSMCE3, NSMCE4A, NSMF, NSUN5, NSUN6, NT5C, NT5C3B, NT5DC1, NTAQ1, NTHL1, NTN4,
NTPCR, NUB1, NUBP1, NUBP2, NUBPL, NUCB1, NUCB2, NUDC, NUDT1, NUDT12, NUDT13, NUDT15, NUDT16, NUDT16L1, NUDT18, NUDT19, NUDT2, NUDT22, NUDT5, NUFIP1, NUP107, NUP133, NUP188, NUP58, NUP88,
NUPR1, NXNL2, NYNRIN, OAZ3, OBSL1, OCIAD2, OCRL, ODAD3, ODC1, ODF2, OGG1, OIP5-AS1, OLFML1, OLFML2B, OLFML3, OLMALINC, OMA1, OPA3, OPHN1, OPRL1, ORAI2, ORAI3, ORC1, ORC2, ORC4,
OS9, OSBPL1A, OSBPL6, OSGEP, OSTM1, OTUB1, OVCA2, OXLD1, OXNAD1, OXSM, OXTR, P2RX4, P3H1, P3H4, P4HB, PA2G4P4, PAAF1, PABIR3, PABPC1L, PABPC5, PABPN1, PACC1, PACRGL, PACSIN3, PAF1,
PAFAH2, PAICS, PAN2, PAQR4, PAQR8, PARD6A, PARP11, PARP14, PARP2, PARP6, PARP9, PARPBP, PARS2, PASK, PATZ1, PAXX, PBX2, PCBD2, PCBP1-AS1, PCCB, PCDHGA10, PCDHGA11, PCDHGA9, PCDHGB5, PCDHGB6,
PCDHGB7, PCDHGB8P, PCDHGC4, PCGF1, PCGF6, PCIF1, PCK2, PCOLCE, PCOTH, PCSK7, PCYOX1, PCYT2, PDCD11, PDCD2, PDCD2L, PDCD5, PDCL3, PDGFRL, PDHB, PDIK1L, PDK2, PDPR, PDRG1, PDXDC2P-NPIPB14P, PEBP1,
PELI3, PEMT, PEPD, PER1, PER3, PET100, PET117, PEX1, PEX10, PEX11B, PEX12, PEX16, PEX39, PEX5, PEX6, PEX7, PFAS, PFDN2, PFKFB4, PFN4, PGAM4, PGBD1, PGLS, PGM1, PGM2,
PGM5, PGM5P2, PGP, PGPEP1, PHB1, PHB2, PHC1, PHETA1, PHETA2, PHF1, PHF11, PHF19, PHF7, PHF8, PHKA2, PHKG2, PHLDB3, PHLPP2, PHOSPHO2, PHOSPHO2-KLHL23, PHPT1, PHTF1, PHYH, PIAS3, PIDD1,
PIF1, PIGA, PIGF, PIGH, PIGM, PIGO, PIGQ, PIGT, PIGU, PIGX, PIGZ, PIH1D1, PIK3IP1, PIK3R2, PILRB, PIMREG, PINK1, PIR, PIR-FIGF, PITPNC1, PITPNM1, PJA1, PKIG, PKMYT1, PKN1,
PKN3, PKNOX2, PLA2G6, PLAGL2, PLBD2, PLCB3, PLCXD1, PLD3, PLEKHA4, PLEKHG3, PLEKHG4, PLEKHM1P1, PLEKHM3, PLGRKT, PLOD3, PLPBP, PLPP6, PLPP7, PLPPR2, PLPPR4, PLSCR3, PLXNA2, PLXNA4, PLXNB3, PM20D2,
PMAIP1, PMF1, PMF1-BGLAP, PMS2P1, PMS2P3, PMS2P4, PMS2P5, PMVK, PNPLA3, PNPLA6, PNPO, POC1A, PODN, PODNL1, POFUT1, POFUT3, POGLUT1, POLB, POLD3, POLD4, POLDIP2, POLE, POLE3, POLE4, POLH,
POLI, POLL, POLM, POLN, POLR1A, POLR1C, POLR1D, POLR1G, POLR1H, POLR2A, POLR2E, POLR2G, POLR2H, POLR2I, POLR2J, POLR2J3, POLR2J4, POLR2K, POLR3C, POLR3G, POLRMT, POM121, POM121C, POMGNT2, POMT2,
POMZP3, POP1, POP4, POP5, POP7, POPDC1, PORCN, POU6F1, PPAN, PPAN-P2RY11, PPARA, PPAT, PPCDC, PPCS, PPDPF, PPIC, PPIE, PPIEL, PPIF, PPIH, PPIL2, PPIL3, PPIL6, PPM1M, PPME1,
PPOX, PPP1R13B, PPP1R13L, PPP1R15B, PPP1R26, PPP1R27, PPP1R3D, PPP1R7, PPP2R3C, PPP2R5B, PPP6R2, PPRC1, PPWD1, PRAF2, PRCP, PRDM2, PRDX2, PRDX5, PRDX6, PREB, PRECSIT, PRELID1, PRELID2, PRELID3A, PRICKLE1,
PRICKLE3, PRICKLE4, PRIM1, PRKAB1, PRKCSH, PRKD2, PRKG2, PRKRIP1, PRMT3, PRMT5, PRMT6, PROB1, PROCA1, PRORP, PRORSD1P, PROSER3, PRPF31, PRPF38A, PRPF4, PRPH2, PRPSAP1, PRPSAP2, PRR25, PRUNE1, PRXL2A,
PRXL2B, PRXL2C, PSAT1, PSEN2, PSENEN, PSG4, PSG5, PSMA2, PSMA7, PSMB3, PSMB4, PSMB6, PSMB8, PSMC1, PSMC4, PSME3, PSMG3, PSTK, PSTPIP2, PTCD3, PTGER3, PTGES2, PTGR1, PTGR2, PTGS2,
PTN, PTPDC1, PTPN6, PTRH1, PUS7L, PXMP2, PXMP4, PYCR1, PYCR2, PYCR3, PYGL, PYROXD2, QARS, QNG1, QPCTL, QTRT1, R3HDM4, RAB13, RAB24, RAB29, RAB34, RAB36, RAB3A, RAB4B, RAB4B-EGLN2,
RAB5IF, RABAC1, RABEP2, RABEPK, RABGGTA, RABL2A, RABL2B, RABL3, RAC2, RACK1, RAD23A, RAD51, RAD51AP1, RAD51B, RAD51C, RAD51D, RAD54L, RAD9A, RAMAC, RANGRF, RARG, RARRES1, RASL11A, RASSF4, RAVER1,
RBAK, RBAK-RBAKDN, RBBP8, RBBP9, RBFA, RBIS, RBM15B, RBM22, RBM24, RBM34, RBM41, RBM42, RBM43, RBM45, RBM48, RBM5-AS1, RBM8A, RBMX2, RBSN, RCAN3, RCAN3AS, RCC1L, RCE1, RCN2, RCN3,
RDH10, RDH5, REEP4, RETSAT, REX1BD, RFC2, RFC4, RFC5, RFLNB, RFNG, RFT1, RFX1, RFX2, RFX5, RFXANK, RGS19, RGS2, RGS7, RHBDD1, RHBDF1, RHNO1, RHOB, RHOJ, RIC8A, RIDA,
RILPL2, RIMOC1, RING1, RINT1, RIOX1, RMDN1, RMND5A, RMND5B, RNASEH1, RNASEH2A, RNASEK, RNASEK-C17orf49, RNF103-CHMP3, RNF113A, RNF115, RNF122, RNF123, RNF130, RNF135, RNF187, RNF214, RNF215, RNF25, RNF26, RNF32,
RNF32-DT, RNF5P1, RNFT1, RNU6ATAC, ROCK1P1, ROM1, RPAIN, RPAP1, RPAP2, RPL12, RPL14, RPL15, RPL18, RPL18A, RPL19, RPL19P12, RPL22L1, RPL23A, RPL23AP53, RPL23AP7, RPL26L1, RPL29, RPL36A, RPL36A-HNRNPH2, RPL37A,
RPL4, RPL6, RPL7, RPL8, RPL9, RPN2, RPP25, RPP25L, RPP30, RPP40, RPPH1, RPS11, RPS12, RPS13, RPS16, RPS2, RPS20, RPS21, RPS23, RPS25, RPS26, RPS26P11, RPS27, RPS27A, RPS28,
RPS6, RPS6KA4, RPS6KB2, RPS8, RPUSD1, RPUSD2, RPUSD3, RRAGA, RRAGB, RRAS, RRN3, RRN3P1, RRN3P3, RRP12, RRP7BP, RSAD1, RSPH3, RTKN2, RTL1, RTL8A, RTL8B, RTL8C, RUNDC1, RUNX1, RUSF1,
RUVBL2, RWDD2B, RWDD4, RXFP4, S100A2, S100A4, S100PBP, SAAL1, SACS, SAMD1, SAMD15, SAMD5, SAMD9, SAMD9L, SAMHD1, SANBR, SAP130, SAP30L, SAPCD2, SAR1B, SARM1, SARS2, SASS6, SAT1, SAT2,
SAXO6, SBDS, SCAI, SCAMP3, SCAND1, SCARNA11, SCARNA15, SCARNA16, SCARNA17, SCARNA2, SCARNA6, SCARNA7, SCARNA9L, SCD5, SCG5, SCLY, SCML2, SCNM1, SCO2, SCP2, SCRIB, SCRN2, SDCBP2, SDF2L1, SDHAF1,
SDHAF4, SDHAP1, SDHAP2, SDHC, SDHD, SDSL, SEC11C, SEC14L1, SEC14L2, SEC23B, SEC61A2, SEC61B, SECISBP2, SECTM1, SELENON, SELENOO, SELENOP, SELENOW, SEMA3B, SEMA3F, SEPHS2, SEPSECS, SEPTIN2, SEPTIN6, SERAC1,
SERGEF, SERINC4, SERP2, SERPINB1, SERPINB2, SERPINB8, SERPINF1, SESN3, SETD1B, SETD6, SETD9, SETDB1, SETMAR, SF3A3, SF3B1, SF3B5, SFI1, SFR1, SGF29, SGK3, SGSH, SGSM2, SH2B1, SH3BGRL3, SH3BP1,
SH3BP5L, SH3GLB2, SH3TC1, SHFL, SHKBP1, SHLD2, SHMT1, SHPK, SHROOM1, SIAE, SIDT2, SIGMAR1, SIKE1, SIN3B, SIRT2, SIRT5, SIRT6, SIX5, SLC12A6, SLC12A7, SLC12A9, SLC13A3, SLC14A1, SLC15A3, SLC16A6,
SLC17A5, SLC1A3, SLC22A23, SLC22A4, SLC22A5, SLC25A10, SLC25A12, SLC25A14, SLC25A15, SLC25A16, SLC25A19, SLC25A20, SLC25A21, SLC25A39, SLC25A4, SLC25A5, SLC25A5-AS1, SLC26A11, SLC26A2, SLC26A6, SLC27A1, SLC27A4, SLC2A10, SLC2A13, SLC2A6,
SLC2A8, SLC30A4, SLC30A6, SLC31A2, SLC33A2, SLC35A1, SLC35A4, SLC35B1, SLC35D4, SLC35E4, SLC35G1, SLC38A12, SLC38A6, SLC38A7, SLC38A9, SLC39A11, SLC39A3, SLC3A2, SLC43A1, SLC44A2, SLC45A3, SLC48A1, SLC49A4, SLC4A1AP, SLC4A2,
SLC4A8, SLC52A2, SLC60A2, SLC66A1, SLC67A1-AS, SLC67A2, SLC6A8, SLC71A2, SLC7A5P1, SLC8B1, SLC9A8, SLC9A9, SLCO3A1, SLCO4A1, SLF2, SLU7, SLX1A, SLX1A-SULT1A3, SLX1B-SULT1A4, SMAGP, SMARCAL1, SMARCD1, SMC2, SMC6, SMCR8,
SMG5, SMG8, SMG9, SMIM10, SMIM15, SMIM20, SMIM26, SMIM8, SMOX, SMPD1, SMPD2, SMUG1, SMYD2, SNAI2, SNAPC2, SNAPC4, SNAPC5, SNAPIN, SNCG, SNF8, SNHG1, SNHG11, SNHG12, SNHG20, SNHG32,
SNHG5, SNHG7, SNHG9, SNORA10, SNORA11B, SNORA13, SNORA14A, SNORA16A, SNORA17A, SNORA17B, SNORA19, SNORA23, SNORA26, SNORA27, SNORA28, SNORA2A, SNORA2C, SNORA31, SNORA33, SNORA36A, SNORA4, SNORA44, SNORA46, SNORA48, SNORA50C,
SNORA51, SNORA53, SNORA55, SNORA57, SNORA5B, SNORA6, SNORA60, SNORA61, SNORA62, SNORA63, SNORA64, SNORA65, SNORA67, SNORA68, SNORA69, SNORA70D, SNORA71A, SNORA71C, SNORA71E, SNORA72, SNORA78, SNORA79, SNORA80B, SNORA81, SNORD10,
SNORD100, SNORD101, SNORD102, SNORD104, SNORD105, SNORD105B, SNORD110, SNORD114-7, SNORD114-8, SNORD138, SNORD139, SNORD15B, SNORD16, SNORD17, SNORD18A, SNORD19B, SNORD1A, SNORD1B, SNORD1C, SNORD2, SNORD21, SNORD25, SNORD26, SNORD27, SNORD28,
SNORD29, SNORD30, SNORD31, SNORD32A, SNORD33, SNORD34, SNORD35A, SNORD35B, SNORD38A, SNORD38B, SNORD42B, SNORD45B, SNORD46, SNORD48, SNORD50A, SNORD50B, SNORD54, SNORD55, SNORD58C, SNORD65, SNORD69, SNORD7, SNORD72, SNORD73A, SNORD74,
SNORD75, SNORD76, SNORD77, SNORD82, SNORD83A, SNORD83B, SNORD87, SNORD88A, SNORD88C, SNORD93, SNORD95, SNORD96A, SNORD99, SNPH, SNRNP40, SNRPD2, SNRPG, SNTA1, SNUPN, SNX15, SNX21, SOCS1, SORD, SP110, SP2,
SPA17, SPACA6, SPAG16, SPAG5, SPAG5-AS1, SPAG7, SPAG8, SPAST, SPATA20, SPATA25, SPATA2L, SPATA33, SPATA6, SPATA7, SPATC1L, SPEF2, SPESP1, SPG11, SPHK1, SPHK2, SPICE1, SPIN2B, SPIN3, SPIN4, SPON2,
SPOUT1, SPRED3, SPRY4, SPSB3, SPTLC3, SQOR, SRD5A3, SRGAP2B, SRGN, SRM, SRP14, SRPRA, SRPX2, SRRD, SSBP1, SSR2, SSR4, ST20, ST20-AS1, ST20-MTHFS, ST3GAL4, ST6GALNAC4, STAC, STAG3, STAG3L2,
STAG3L4, STARD5, STARD9, STAU2, STBD1, STEAP1, STEAP1B, STEAP2, STEEP1, STING1, STK11IP, STK16, STK36, STK38L, STMN3, STN1, STON1, STON1-GTF2A1L, STRA13, STRADA, STRIP2, STX11, STX17, STX1B, STX4,
STX5, STX8, STXBP1, STXBP4, STYXL1, SUGT1P1, SULF1, SUMF1, SUMO1P3, SUOX, SUPT16H, SUPT3H, SUPT4H1, SUPT7L, SURF1, SURF2, SUSD1, SUZ12P1, SV2A, SVBP, SVIP, SWSAP1, SWT1, SYDE1, SYDE2,
SYS1, SYS1-DBNDD2, SYTL4, SYVN1, TACO1, TADA2A, TAF11, TAF12, TAF2, TAF3, TAF5, TAF6, TAF6L, TAF7, TAF8, TAF9B, TAMM41, TANGO6, TAPBPL, TARS2, TARS3, TAS1R1, TAS2R19, TAS2R20, TASP1,
TATDN3, TAX1BP3, TBC1D13, TBC1D17, TBC1D2, TBC1D25, TBC1D32, TBC1D7, TBCB, TBCC, TBCK, TBL3, TBX18, TBX2, TCEAL1, TCEAL3, TCEAL4, TCEAL7, TCEAL8, TCEAL9, TCEANC, TCF7L1, TCHP, TCIM, TCIRG1,
TCOF1, TCTN1, TCTN3, TEAD2, TEAD3, TECPR1, TEDC2, TEFM, TEKT4P2, TEN1, TEN1-CDK3, TEPSIN, TERF2IP, TESK1, TEX14, TEX22, TFB1M, TFDP2, TFIP11, TFPI2, TFPT, TGFB1I1, TGIF2, TGIF2-RAB5IF, TGM2,
THADA, THAP1, THAP10, THAP5, THAP7, THAP7-AS1, THBD, THBS3, THEM4, THEMIS2, THG1L, THNSL1, THOC1, THOC3, THOC5, THOC6, THSD1P1, THYN1, TICAM1, TICAM2, TIFA, TIGD1, TIGD2, TIGD7, TIMCC,
TIMELESS, TIMM10, TIMM22, TIMM23, TIMM29, TIMM44, TIMM50, TIMM8B, TIMMDC1, TIMP1, TINAGL1, TIPE1, TIPIN, TIRAP, TJP2, TK1, TM2D1, TM6SF1, TMCC1, TMCO4, TMED1, TMED4, TMED8, TMED9, TMEM101,
TMEM106A, TMEM106B, TMEM106C, TMEM107, TMEM117, TMEM120A, TMEM126B, TMEM128, TMEM134, TMEM138, TMEM140, TMEM141, TMEM147, TMEM14A, TMEM14C, TMEM160, TMEM161A, TMEM167A, TMEM171, TMEM177, TMEM179B, TMEM18, TMEM185B, TMEM192, TMEM198,
TMEM200B, TMEM205, TMEM208, TMEM209, TMEM216, TMEM218, TMEM219, TMEM231, TMEM234, TMEM242, TMEM250, TMEM256, TMEM256-PLSCR3, TMEM268, TMEM35A, TMEM35B, TMEM38B, TMEM41A, TMEM42, TMEM44, TMEM45A, TMEM50A, TMEM50B, TMEM53, TMEM62,
TMEM67, TMEM70, TMEM72-AS1, TMEM79, TMEM80, TMEM88, TMEM8B, TMEM9, TMEM91, TMEM92, TMEM94, TMEM97, TMEM98, TMSB10, TMSB15B, TMSB4X, TMT1A, TMTC2, TMUB1, TMUB2, TMX4, TNFAIP1, TNFAIP2, TNFAIP6, TNFRSF12A,
TNFRSF14, TNRC6B, TOB1, TOB2P1, TOE1, TOGARAM1, TOM1L1, TOMM40L, TOMM6, TOP3A, TOP6BL, TOR1A, TOR1AIP1, TOR1B, TOR2A, TP53, TP53BP1, TP53I13, TP53I3, TP53INP2, TP53TG1, TPCN1, TPGS1, TPMT, TPR,
TPRG1L, TPRKB, TPT1, TRADD, TRAIP, TRANK1, TRAPPC1, TRAPPC11, TRAPPC2B, TRAPPC2L, TRAPPC4, TRAPPC5, TRAPPC9, TRIM14, TRIM21, TRIM45, TRIM46, TRIM5, TRIM55, TRIM58, TRIM61, TRIM62, TRIM65, TRIM68, TRIQK,
TRMO, TRMT112, TRMT13, TRMT1L, TRMT2B, TRMT44, TRMT5, TRMT6, TRNAU1AP, TROAP, TRPC1, TRPM4, TRPT1, TRPV2, TRRAP, TRUB2, TSACC, TSC2, TSFM, TSGA10, TSPYL5, TSR1, TST, TSTD2, TTC1,
TTC12, TTC13, TTC21B, TTC23, TTC27, TTC28, TTC31, TTC38, TTC39B, TTC5, TTF2, TTI2, TTK, TTLL12, TTPAL, TTTY14, TUBA1A, TUBA1B, TUBA1C, TUBB2A, TUBB4B, TUBE1, TUBG2, TUBGCP4, TUFM,
TUFT1, TUG1, TUSC1, TUT1, TWNK, TXLNGY, TXN2, TXNDC16, TXNIP, TXNL4B, TXNRD1, TYK2, TYMS, TYMSOS, TYRO3, TYSND1, TYW1, TYW3, U2AF1L4, UAP1, UBA52, UBA7, UBB, UBC, UBE2A,
UBE2Q2P1, UBE3D, UBIAD1, UBL5, UBL7, UBQLN4, UBR7, UBTF, UBXN1, UBXN2B, UBXN8, UCK1, UEVLD, UFC1, UGGT2, ULBP3, ULK1, ULK2, ULK3, ULK4, UNC119, UNC45A, UNC50, UNG, UNK,
UNKL, UPF3B, UQCC3, UQCC5, UQCC6, UQCR10, UQCRBP1, UQCRC2, UQCRH, UROD, USB1, USE1, USF1, USF2, USP20, USP21, USP27X, USP28, USP30, USP35, USP40, USP49, UTP14A, UTP14C, UTP15,
UTP20, UTP6, UXT, VAMP2, VAMP8, VAT1L, VCF2, VEGFB, VILL, VIPAS39, VKORC1L1, VLDLR, VMA12, VPS11, VPS18, VPS25, VPS26B, VPS28, VPS33A, VPS36, VPS41, VPS45, VPS9D1, VSIG10, WARS1,
WARS2, WASF1, WASH2P, WASHC2A, WASHC2C, WASHC3, WASHC5, WBP1, WBP2, WDPCP, WDR12, WDR13, WDR18, WDR19, WDR24, WDR31, WDR44, WDR45, WDR54, WDR55, WDR70, WDR76, WDR77, WDR81, WDR83,
WDR83OS, WDR89, WDR90, WDR91, WDSUB1, WDTC1, WEE1, WFDC3, WHAMMP3, WNK4, WRAP53, WRAP73, WWC1, XAB2, XAF1, XPC, XPO5, XRCC1, XRCC4, XTBD1, XYLB, YARS1, YBEY, YEATS4, YIPF1,
YIPF2, YIPF3, YJU2, YPEL3, YRDC, YY1AP1, YY2, ZBED5, ZBTB11, ZBTB18, ZBTB3, ZBTB33, ZBTB37, ZBTB4, ZBTB48, ZC2HC1C, ZC3H10, ZC3H6, ZC3H8, ZC3HC1, ZCCHC17, ZCCHC3, ZDBF2, ZDHHC12, ZDHHC13,
ZDHHC14, ZDHHC21, ZDHHC24, ZDHHC4, ZER1, ZFAND1, ZFAND2B, ZFP1, ZFP14, ZFP28, ZFP3, ZFP30, ZFP36, ZFP62, ZFP64, ZFP69, ZFP82, ZFP90, ZFPM1, ZFTRAF1, ZFYVE26, ZGRF1, ZIK1, ZKSCAN4, ZKSCAN7,
ZMAT2, ZMAT5, ZMYM6, ZMYND12, ZNF10, ZNF100, ZNF101, ZNF112, ZNF132, ZNF138, ZNF14, ZNF140, ZNF142, ZNF154, ZNF155, ZNF16, ZNF169, ZNF17, ZNF174, ZNF175, ZNF18, ZNF180, ZNF181, ZNF184, ZNF189,
ZNF20, ZNF200, ZNF205, ZNF211, ZNF213, ZNF214, ZNF215, ZNF221, ZNF222, ZNF223, ZNF224, ZNF225, ZNF227, ZNF229, ZNF230, ZNF234, ZNF248, ZNF252P, ZNF252P-AS1, ZNF254, ZNF260, ZNF266, ZNF268, ZNF271P, ZNF274,
ZNF276, ZNF28, ZNF283, ZNF287, ZNF300, ZNF300P1, ZNF302, ZNF319, ZNF32, ZNF324, ZNF329, ZNF331, ZNF333, ZNF33A, ZNF33B, ZNF34, ZNF341, ZNF343, ZNF345, ZNF347, ZNF354C, ZNF358, ZNF37A, ZNF37BP, ZNF382,
ZNF397, ZNF398, ZNF407, ZNF408, ZNF414, ZNF416, ZNF418, ZNF419, ZNF420, ZNF425, ZNF426, ZNF428, ZNF429, ZNF43, ZNF431, ZNF432, ZNF433, ZNF436, ZNF436-AS1, ZNF440, ZNF441, ZNF45, ZNF461, ZNF470, ZNF471,
ZNF473, ZNF48, ZNF480, ZNF483, ZNF486, ZNF487, ZNF493, ZNF496, ZNF500, ZNF502, ZNF503, ZNF506, ZNF510, ZNF514, ZNF517, ZNF518A, ZNF524, ZNF527, ZNF528, ZNF529, ZNF530, ZNF542P, ZNF544, ZNF546, ZNF547,
ZNF549, ZNF552, ZNF555, ZNF557, ZNF559, ZNF559-ZNF177, ZNF561, ZNF566, ZNF567, ZNF568, ZNF569, ZNF57, ZNF570, ZNF573, ZNF576, ZNF579, ZNF583, ZNF584, ZNF585B, ZNF587, ZNF593, ZNF594, ZNF596, ZNF599, ZNF606,
ZNF607, ZNF611, ZNF613, ZNF614, ZNF615, ZNF619, ZNF624, ZNF625, ZNF625-ZNF20, ZNF653, ZNF658, ZNF665, ZNF667, ZNF669, ZNF671, ZNF674, ZNF675, ZNF677, ZNF682, ZNF684, ZNF689, ZNF691, ZNF692, ZNF695, ZNF696,
ZNF699, ZNF70, ZNF701, ZNF709, ZNF71, ZNF714, ZNF717, ZNF726, ZNF737, ZNF738, ZNF747, ZNF75A, ZNF76, ZNF761, ZNF764, ZNF765, ZNF768, ZNF771, ZNF777, ZNF778, ZNF780A, ZNF783, ZNF784, ZNF785, ZNF786,
ZNF788P, ZNF79, ZNF790, ZNF792, ZNF799, ZNF808, ZNF814, ZNF816, ZNF816-ZNF321P, ZNF823, ZNF829, ZNF830, ZNF836, ZNF839, ZNF844, ZNF845, ZNF846, ZNF850, ZNF862, ZNF865, ZNF875, ZNF880, ZNF90, ZNG1B, ZNG1C,
ZNG1E, ZNHIT1, ZNHIT2, ZRANB2-AS1, ZRSR2, ZSCAN2, ZSCAN21, ZSCAN22, ZSCAN23, ZSCAN25, ZSCAN26, ZSCAN29, ZSCAN30, ZSCAN32, ZSCAN9, ZSWIM3, ZSWIM4, ZWILCH, ZWINT, ZXDA
